GO term: hyaluronan biosynthetic process
Species: Xenopus tropicalis
Database: Gene Ontology annotations
Description: The chemical reactions and pathways resulting in the formation of hyaluronan, the naturally occurring anionic form of hyaluronic acid. Hyaluronan is a type of non-sulfated glycosaminoglycan composed of the repeating disaccharide unit beta(1,4)-D-glucuronic acid-beta(1,3)-N-acetyl-D-glucosamine.
Identifier: GO:0030213
Synonyms: hyaluronan anabolism; hyaluronan biosynthesis; hyaluronan formation; hyaluronan synthesis
Parent terms: is a glycosaminoglycan biosynthetic process; is a hyaluronan metabolic process
Aspect: biological process
Evidence codes: IBA biological aspect of ancestor; IEA electronic annotation; ISS sequence or structural similarity

Genes annotated directly (4):
- has-rs: involved in, IBA
- has1 (hyaluronan synthase 1): acts upstream of or within, IEA | involved in, IBA
- has2 (hyaluronan synthase 2): acts upstream of or within, ISS; IEA | involved in, IBA
- zbtb40 (zinc finger and BTB domain containing 40): involved in, IBA
